cell body membrane
Drosophila melanogaster, Gene Ontology annotations

The plasma membrane of a cell that bears surface projections such as axons, dendrites, cilia, or flagella, excluding the plasma membrane on cell projections.

Identifier: GO:0044298
Synonyms: cell soma membrane
Parent terms: is a cellular anatomical structure; part of plasma membrane; part of cell body
Child terms with annotated genes: neuronal cell body membrane (5)
Aspect: cellular component
Evidence codes: IDA direct assay

Genes annotated directly (1):
- snz (snazarus): located in, IDA PMID:31422916

Further genes annotated to more specific terms (5):
DAT, Shawl, bero, Shaw, Rdl
